Organism: Mus musculus
Source: miEAA, NPInter mature

microRNAs (9):
- mmu-miR-758-3p
- mmu-miR-153-3p
- mmu-miR-143-3p
- mmu-miR-7670-3p
- mmu-miR-670-3p
- mmu-miR-219a-5p
- mmu-miR-1249-3p
- mmu-miR-486a-5p
- mmu-miR-136-5p

microRNA set: NONMMUG011873
